arachnoid cyst
Homo sapiens, Enrichr library Tissue Protein Expression from ProteomicsDB

Set type: proteins with high abundance in a cell line or tissue by mass spectrometry
Resource: https://www.proteomicsdb.org/

Genes (301):
ABHD14A, ACVR1B, ADAM22, ADGRB2, ADGRL1, ADGRL3, AJAP1, AMIGO1, AMOT, AREG, ARHGEF38, ARID3A, ART3, ASB8, ATOSA, ATP6AP2, BAMBI, BATF2, BCAN, BEX5, BHLHE22, BMP10, BMP4, BSX, C16orf89,
C1orf220, C1QTNF3, C3P1, C8orf76, CA11, CACNA1F, CACNA2D3, CADM2, CADM3, CALY, CAMK2A, CARTPT, CASKIN2, CATSPER3, CBLN4, CCK, CCL2, CCN2, CCN3, CD74, CD99L2, CDH24, CDH8, CELSR2, CENPP,
CEP57, CFAP90, CGREF1, CHAD, CHGB, CHI3L2, CHRDL1, CHST15, CIMIP1, CKLF, CLMP, CLSTN3, CMTM2, CNDP1, CNGA2, CNR1, CNTN2, CNTN5, CNTNAP4, CSF1, CSPG5, CTC1, CTSO, CXCL16, CXXC4,
CYP11B1, CYP4A22, DDIT3, DDX49, DIPK1C, DKK3, DNER, DPPA3, DTX4, DUS4L, DUSP13B, DYNC2LI1, EBF3, EFEMP2, EFNA1, EFNA3, EID2, EPHA4, EPHA5, ERCC6L2-AS1, EXTL2, F2RL2, F5, FAT2, FBXO15,
FGF19, FGFR1, FOXQ1, FSTL3, FSTL4, GALNT13, GALNT9, GDNF, GFI1, GFRA2, GPR180, GPR37, GRIA4, HDX, HLA-H, HS6ST3, ICAM5, ICOSLG, IDS, IFNGR2, IGFBPL1, IGSF21, IL1RAPL2, ITGB3BP, JPH4,
KCNV1, KIAA0319, KIAA0408, KIRREL3, KLF11, KLHL31, KLK6, KRTAP13-2, LAMA4, LAMP5, LAYN, LCAT, LINGO1, LRFN5, LRRC4B, LRRN1, LRRTM2, LSAMP, LY6H, LYNX1, MASP1, MEGF10, MEGF8, MEI4, MFRP,
MIDN, MINDY4B, MMP11, MOG, MORN1, MSL3B, MYBL1, NACA4P, NCAM2, NELL2, NFASC, NICOL1, NKAIN1, NPDC1, NPPC, NPSR1, NPTX1, NPTX2, NPTXR, NPY, NRN1, NRXN1, NRXN2, NRXN3, NTM,
NTNG1, NTRK2, OAF, OMG, OPCML, OR13C8, OR14C36, OR52A5, OR5AC2, PABIR3, PABPC5, PCDH1, PCDH17, PCDH19, PCDH9, PCDHGC5, PCSK1, PDE6C, PDGFA, PDGFB, PENK, PHETA2, PIK3IP1, PLD4, PLEKHB1,
PLEKHN1, PLXDC1, POMGNT1, PP2D1, PPIC, PPP1R27, PRR19, PRR3, PRRT3, PRSS57, PTPRD, PTPRN, PTPRN2, PTPRR, PTPRZ1, PTTG3P, RASGRP4, RBM46, RELN, RFNG, RGMA, RGMB, RGPD5, RIMBP3, RNASE6,
RNF115, RNF26, RPL22L1, RTN4R, RTN4RL2, RUNDC3A, RXFP3, SCG3, SCG5, SCN3B, SCNN1D, SCRG1, SELENOM, SEMA3C, SEMA3G, SEMA6A, SEMA7A, SEZ6, SEZ6L, SFTA3, SGCE, SHISA5, SLC1A2, SLC39A10, SLC47A2,
SLC6A2, SLITRK1, SLITRK4, SLTM, SNCB, SORL1, SPATA12, SPATA7, SPINT2, SPOCK1, SPOCK3, SPRN, SRRD, ST6GAL2, SULF2, SUSD5, SYT1, TAFA1, TCAP, TCN2, TEX13A, THAP2, TMEM101, TMEM132A, TMEM132C,
TMEM132D, TMEM184A, TMEM95, TMPRSS11E, TNFRSF21, TNR, TPSG1, TREM2, VGF, VIRMA, VSTM2A, VSTM2B, WDR70, WFIKKN2, XBP1, ZAN, ZFY, ZMYND10, ZNF14, ZNF266, ZNF274, ZNF329, ZNF609, ZNF773, ZNRF4,
ZSCAN16
